GO term: nuclear pore localization
Species: Saccharomyces cerevisiae S288C
Database: Gene Ontology annotations
Description: Any process in which nuclear pores are transported to, or maintained in, a specific location.
Identifier: GO:0051664
Synonyms: establishment and maintenance of nuclear pore localization; nuclear pore localisation
Parent terms: is a nucleus organization; is a protein-containing complex localization; is a localization within membrane
Aspect: biological process
Evidence codes: IGI genetic interaction; IMP mutant phenotype

Genes annotated directly (10):
- NUP145 (nucleocytoplasmic transporter NUP145): involved in, IMP PMID:8195299; IMP PMID:9001245; IMP PMID:9133678; IMP PMID:9305650
- NUP159 (FG-nucleoporin NUP159): involved in, IMP PMID:7744966; IMP PMID:9359887
- SYH1 (Syh1p): involved in, IGI with NUP133 PMID:18327588
- GLE2 (RNA export factor GLE2): involved in, IMP PMID:9725905
- NUP84 (Nup84p): involved in, IMP PMID:8565072
- NUP85 (Nup85p): involved in, IMP PMID:8565072; IMP PMID:8816998
- NUP120 (Nup120p): involved in, IMP PMID:22331846; IMP PMID:8557736; IMP PMID:8557737; IMP PMID:8565072; 1 more
- SEC13 (GTPase-activating protein SEC13): involved in, IMP PMID:10747086
- NUP133 (Nup133p): involved in, IMP PMID:22331846; IMP PMID:7813444; IMP PMID:7862658; IMP PMID:9725905
- POM33 (nucleoporin POM33): involved in, IMP PMID:20498018
